Organism: Mus musculus
Source: miEAA, GO Annotations indirect mature

microRNAs (1):
- mmu-miR-5110

microRNA set: negative regulation of lymphoid progenitor cell differentiation (GO:1905457)
